Fungal Proton pump (FPPCM)
Therapeutic Target Database, successful target



Drugs by highest clinical status
Approved: Pyrithione Zinc (modulator)
